ZFP3 human tf ARCHS4 coexpression
Homo sapiens, Enrichr library ARCHS4 TFs Coexp

Set type: genes whose expression correlates most with the named gene across public RNA-seq samples
Resource: http://amp.pharm.mssm.edu/archs4

Genes (299):
ABCA1, ABCA17P, ABCA5, ABRAXAS1, AC005477.1, AC005822.1, AC006483.5, AC007875.2, AC008072.1, AC008565.1, AC024560.3, AC136352.3, ACTG1P19, ACTG1P22, ADAMTS16, AFG1L, AGBL1, AGBL2, AIMP2, AIRE, AK9, AMBN, ANAPC10, AP002962.1, APC,
APPL1, ARAP2, ARID4A, ASB8, ASB9, ASF1A, ATF2, ATP5PDP1, ATP6V1C1, B3GAT2, BACH1, BANF1P1, BBOF1, BORCS7, BPIFA2, BTBD7, C4orf33, CCND2, CDC27P3, CDC42SE2, CDKAL1, CEACAM4, CFAP65, CFL1P1, CFL1P5,
CLK4, CLUL1, CNGB3, CREBRF, CSMD3, CTC-412M14.6, CTD-2265D6.2, CUL3, DAZL, DCHS2, DCK, DCLRE1C, DDX5, DDX6P2, DGKB, DLX1, DNAH9, DPYSL2, DRC3, DYNAP, EFCAB3, EFHB, EIF4ENIF1, EPS15P1, ERLEC1,
ETNK1, FAM106A, FAM110B, FAM171B, FAM231D, FAM30B, FAM30C, FAM47E, FBXL5, FBXL8, GALNTL5, GAPDHP14, GBP4, GGNBP2, GID4, GIPR, GMCL1, GMCL2, GNAI1, GNRHR, GS1-115G20.2, GUSBP1, HAT1, HDX, HMGB1P3,
HMGB1P47, HYAL4, IARS2P1, IDI2, IFT74, IL18RAP, IL26, ING3, ITGB8, JAM2, KANSL1L, KAT6B, KBTBD12, KCNV1, KLHL6, LATS2, LDAH, LDHAL6CP, LDHAP4, LGSN, LLNLF-187D8.1, LRP2BP, LRRC8C, LYRM7, MAGEB10,
MAP10, MAP2, MAP3K1, MAP4K5, MAPK8, MAPKAPK5, MATR3, MDFIC, MDM4, MEIKIN, MGAT4A, MORC3, MR1, MRFAP1L1, MRM2, MSANTD1, MTND2P38, N4BP2L2, NAA35, NEMP2, NFIA, NFIB, NHLRC2, NOP56P2, NPM1P19,
NTAQ1, NUP42, OR7D2, OTUD6A, P2RX4, PABIR2, PACRG, PAK2, PAPOLA, PARP15, PCBD2, PCM1, PECAM1, PGAM1P4, PGGT1B, PHTF2, PKD1L2, PLA2G15, POLI, PPP1R9A, PPP2R5A, PPP2R5C, PRDX2P4, PSMA6, PSMA6P2,
RABEP1, RAPGEF2, RASA1, RBM48, RBM6, RCOR3, REEP1, RFTN2, RGS17, RHEBL1, RIPK3, RIPOR3, RIPPLY3, RP1-34L19.1, RP1-76C18.1, RP11-126O22.1, RP11-1305N21.3, RP11-152F13.10, RP11-184J23.2, RP11-1O7.1, RP11-203I2.2, RP11-213G2.5, RP11-244E17.1, RP11-248C1.3, RP11-33B1.1,
RP11-351I21.6, RP11-42O15.2, RP11-455G16.1, RP11-457M11.6, RP11-460G11.2, RP11-465B22.3, RP11-497H16.7, RP11-56M3.1, RP11-57C19.2, RP11-687F6.4, RP11-848G14.2, RP13-198D9.4, RP13-580B18.1, RP4-635E18.9, RP5-1198O20.5, RPL17P40, RPL21P136, RPL23AP34, RPL9P32, RRAGC, RUNX2, SAXO4, SELENOT, SENP1, SEPTIN7,
SESN1, SGK3, SLC25A12, SLC25A5P7, SLC30A9, SLC35A5, SLC35F1, SLC5A11, SLC7A14, SLFN12L, SMIM15, SMIM5, SNTG1, SNX14, SNX15, SOX4, SOX6, SPAST, SPIN1, SRGAP2B, SRGAP2C, SRP68P3, SRSF8, ST18, STAG1,
STAM2, STAMBPL1, STK33, SULT1A2, SULT1C5P, SYT16, TACC1, TCP11L2, TEFM, TERB2, TEX35, THEM5, THOC2, TIA1, TMEM106A, TMEM131L, TMEM236, TMEM50B, TMEM60, TOPORS, TPT1P10, TPT1P14, TRDV2, TRIM13, TRIM22,
TRIM52, TTC5, UBLCP1, USP34, VPREB1, VPS13C, VWA7, WNK3, ZBTB35, ZNF160, ZNF165, ZNF175, ZNF195, ZNF224, ZNF284, ZNF34, ZNF436, ZNF440, ZNF501, ZNF518A, ZNF599, ZNF708, ZNF737, ZNF91
